# regulation of T cell chemotaxis

Organism: Homo sapiens
Source: miEAA, miRPathDB GO Biological process mature

microRNAs (4):
hsa-miR-199a-5p, hsa-miR-21-5p, hsa-miR-26a-5p, hsa-miR-378a-3p
